Organism: Arabidopsis thaliana
Source: Gene Ontology annotations
Aspect: molecular function
Evidence codes: EXP inferred from experiment; IBA biological aspect of ancestor

Genes annotated directly (3):
- ARA7 (Ras-related small GTP-binding family protein): enables, EXP PMID:20833725
- AT5G13310 (uncharacterized protein): enables, IBA
- AT5G13970 (midasin-like protein): enables, IBA

Further genes annotated to more specific terms (5):
VHA-A3, VHA-A2, ZAT, AT5G23680, CDT1

GO term: molecular sequestering activity
Binding to a specific molecule to prevent it from interacting with other partners or to inhibit its localization to the area of the cell or complex where it is active.
Identifier: GO:0140313
Parent terms: is a molecular_function
Child terms with annotated genes: protein sequestering activity (1); metal ion sequestering activity (4)
